brown fat cell proliferation
Macaca mulatta, Gene Ontology annotations

The multiplication or reproduction of brown fat cells by cell division, resulting in the expansion of their population. A brown fat cell is a fat cell found the thermogenic form of adipose tissue found in newborns of many species.

Identifier: GO:0070342
Synonyms: brown adipocyte proliferation; brown adipose cell proliferation
Parent terms: is a fat cell proliferation
Aspect: biological process
Evidence codes: IEA electronic annotation

Genes annotated directly (1):
- SQSTM1 (sequestosome 1): involved in, IEA
